# cellular response to potassium ion

Organism: Mus musculus
Source: Gene Ontology annotations
Aspect: biological process
Evidence codes: IDA direct assay; IEA electronic annotation; IMP mutant phenotype; ISO sequence orthology; ISS sequence or structural similarity

Any process that results in a change in state or activity of a cell (in terms of movement, secretion, enzyme production, gene expression, etc.) as a result of a potassium ion stimulus.

Genes annotated directly (13):
- Hnrnpa1 (heterogeneous nuclear ribonucleoprotein A1): involved in, ISO
- Mecp2 (methyl CpG binding protein 2): involved in, ISO
- Slc12a2 (solute carrier family 12, member 2): involved in, IMP (occurs in astrocyte of the cerebral cortex; occurs in cerebral cortex) PMID:11940530
- Crhbp (corticotropin releasing hormone binding protein): involved in, ISS; IEA; ISO
- Dlg2 (discs large MAGUK scaffold protein 2): involved in, IDA (occurs in neuron) PMID:26609151
- Nek7 (NIMA (never in mitosis gene a)-related expressed kinase 7): involved in, IDA PMID:26814970
- Mylk (myosin, light polypeptide kinase): acts upstream of or within, IDA PMID:18524939
- Kcnj10 (potassium inwardly-rectifying channel, subfamily J, member 10): involved in, IMP PMID:31736353
- Nptx1 (neuronal pentraxin 1): involved in, ISO; IEA
- Stk39 (serine/threonine kinase 39): involved in, IDA PMID:31736353
- Sod1 (superoxide dismutase 1, soluble): involved in, IEA
- Dlg4 (discs large MAGUK scaffold protein 4): involved in, IDA (occurs in neuron) PMID:26609151
- Abcc9 (ATP-binding cassette, sub-family C member 9): acts upstream of or within, IMP PMID:20935152

Identifier: GO:0035865
Synonyms: cellular response to K+ ion; cellular response to potassium
Parent terms: is a response to potassium ion; is a cellular response to metal ion
